# urethane

Organism: Homo sapiens
Source: DSigDB
Evidence: text mining of abstracts

Genes named with it (8):
- SLC6A3 (solute carrier family 6 member 3): PMID 23104701, 23516454, 22264491, 22795321, 21308001, 25031490
- TNF (tumor necrosis factor): PMID 24955828, 22032152, 23671873, 22241960, 23031430, 23031430
- SLC25A20 (solute carrier family 25 member 20): PMID 19437417, 25009471, 21248108, 22314371, 22733788, 20865738
- CDKN2A (cyclin dependent kinase inhibitor 2A): PMID 23497166, 22430984, 22430984, 22430984, 24778162, 24361357
- AGT (angiotensinogen): PMID 22405726, 23830850, 21097645, 23554781, 21890522, 21460193
- IL6 (interleukin 6): PMID 19907006, 19907006, 23778475, 22920500, 23808583, 20405019
- SLC7A1 (solute carrier family 7 member 1): PMID 21182920, 21890522, 23252301, 23503858, 20890099, 24190493
- ICAM1 (intercellular adhesion molecule 1): PMID 22032152, 20667589, 22920500, 21497778, 21497778, 24496039
